Set: Multiple mitochondrial dysfunctions syndrome type 6 ORPHA:569290
Species: Homo sapiens
Database: Enrichr library Orphanet Augmented 2021
Set type: genes associated with a disease
Resource: http://www.orphadata.org/

Genes (101):
ABCB7 ACP1 ACTR6 AIMP1 AK6 ASNSD1 BCAS2 BRIX1 BTF3 CBX3 CCDC59 CCT8 CEBPZ CLNS1A COIL COPS3 DAP3 DARS1 DDX50 DLD DNAJC19 DPH5 DPM1 EEF1B2 EIF2A
EIF3E EIF3H EIF3M EXOSC9 HINT1 HNRNPC ILF2 KARS1 LSM3 LSM5 LTV1 METAP2 METTL5 MMADHC MRPL1 MRPL32 MRPL39 MRPL47 MRPL50 MRPS22 MRPS27 MRPS31 MRPS35 MRPS9 MTIF2
NAE1 NDUFV2 NGDN NIFK NOL11 NOP58 NSA2 NUP54 NUP88 ORC5 PDCD2 PMPCB PSMA1 PSMA2 PSMA3 PSMA4 PSMB1 PSMC2 PSMC6 PWP1 RBIS RBM34 RBMX RINT1 RIOK2
RPF1 RPF2 RPL7 RPS23 RPS27A RPS3A RSL1D1 RSL24D1 RTRAF SAAL1 SKIC8 SNRPA1 SNRPE SRSF3 SRSF7 SSB SSBP1 TAF9 TFAM TFB2M TPRKB TRMT10C TSN UQCRC2 YEATS4
ZC3H15
